Transcription factor: E2F4 (E2F transcription factor 4)
Species: Homo sapiens
Database: ChEA3 tissue library, heart
Content: genes co-expressed with the factor in samples of this tissue

Co-expressed genes (300):
CHFR, PRPF31, NOL12, PCBP2, TPBGL, LRRC37A11P, RP11-274B21.12, POLDIP2, OVCA2, MANEAL, LILRA3, VPS11, RP11-211N8.3, LRCOL1, SFTA3, SIGLEC22P, RP11-475I24.9, KRT6B, HNRNPCP2, LY6D, RP11-403P17.5, ACSM5P1, TMEM61, CPO, NUP210P3,
AC213203.1, ERICH6, RP5-937E21.8, NUPR2, RNF186, TTC36, RP11-131M6.1, PTMAP4, ALDH3B2, RNASE3, PARP4P3, RP11-690I21.3, RP11-551L14.8, OR6U2P, RP11-250H24.2, AC090958.5, MUC5B, AC144568.4, NR2E3, EEF1DP2, RP11-69H7.2, ZNF705A, RIOX1, RP11-108M9.5, RP3-465N24.5,
KRT6A, CFAP99, IGKJ2, PPP1R2P10, HCG22, RP3-511B24.5, RP11-346J10.2, AP005242.1, HLA-J, CXorf49, CXorf49B, RP11-104G3.2, ABHD16A, F11, PFN1P3, XXBAC-BPG181B23.6, CTD-2285G11.1, RNASE2, SPDYE18, TRDC, FAM238A, RP11-1036E20.7, PKD1L3, RP11-402G3.5, NCOR1P1,
AC018735.1, MT1DP, RP11-1221G12.2, RP11-392E22.5, BP-2171C21.2, RP11-204M4.2, FAM25A, ERLEC1P1, CDIPTOSP, HCAR2, XX-FW81066F1.2, C20orf204, KRTAP5-2, CH17-385C13.2, DMBT1, FAM3D, UGT1A6, RP11-73B2.6, RP3-401D24.1, CALHM6, NUS1P2, DRC11L, ANTXRL, MIPEPP3, RP11-15B24.3,
RBBP4P2, SMIM2, SCGB1A1, PPP1R2P1, RP11-403I13.4, AC016582.2, RP4-614O4.11, KDM8, RP11-17M15.2, SLC25A24P1, KRT13, RBM8B, AGAP13P, ACOT6, RP11-369J21.13, RP3-369A17.2, SAA4, RP11-343C2.9, AC005779.2, TMEM238L, RP11-6L6.2, BMS1P21, OR4N2, DNAAF19, RP11-213G2.1,
SNX18P26, ALDH3A1, C3orf85, GLUD1P2, RP11-506K19.1, DPYS, ESRRAP2, TMEM191B, RASA4DP, SAA2-SAA4, KRT6C, RPS21P4, RP11-885B4.2, PPP1R42, KRT5, ACKR5, TSSK1B, PRYP3, HSFY2, DPPA2P4, DEFB109D, AP000347.4, MUC22, ENDOU, CCDC196,
AC010731.4, AP002884.2, RP11-84A14.6, DEFB109B, NRN1L, OR2A1, HMGN2P27, RP11-123K3.4, ST3GAL1P1, CTD-2207L17.1, C1QTNF9B, AGAP10P, CD48, CYP2G1P, UGT2B10, ATP13A5, INHCAP, HNRNPCP3, RP11-407P15.1, OR5BK1P, TMEM265, BMS1P12, CTD-2547E10.6, TAT, GCSHP3,
PFN1P4, TGFBR3L, IL36RN, OR2A4, CYP4F2, OR52V1P, CCDC179, ZBTB45P1, FAM90A26, AC000095.12, GS1-259H13.13, CTD-2313N18.7, FAM86FP, RP11-697N18.3, ENPP7P4, TRGV2, RP11-382B18.5, RP11-23J9.6, RP11-495P10.10, RP4-803A2.2, MGAM2, TRIM26BP, FAM187B2P, TP53TG3, RP11-262H14.11,
PRSS51, AQP2, ACSM4, RAB40AL, CTC-295J13.3, RP11-686G8.1, HCG27, CH17-478G19.2, GOLGA8M, HMGB1P35, PDE4DIPP4, KRT4, KRT89P, FTCDNL1, RPL23AP34, RP3-391O22.3, ZBTB32, CHRM1, FAM187A, FAM91A3P, PDZK1P1, SRD5A2, CCDC192, RP11-340E6.1, SMURF2P1,
FAM25BP, OR8T1P, AC007389.1, RFPL1, ULK4P2, OR2A42, LGALS17A, TSSK2, GPR79P, ENO4, OFD1P6Y, RP11-403I13.9, RAB44, TSGA13, AC130709.1, RP11-119J18.1, HNRNPA1P7, RP11-343C2.7, RPL23AP1, TMED6, SPTLC1P1, ADAD2, AC010642.2, GJA9, PTP4A1P6,
CSAG2, ANG, PGBD4P3, LGALS9B, MRPL35P3, ULK4P1, C4BPA, HMGN2P36, ANTXRLP1, TEX12, OR52H2P, AKR1C8, SCEL, NBPF5P, RP11-353N4.5, TRGV1, MRPL36, STPG4, AC243587.1, HMGN2P5, RP1, XXBAC-BPG32J3.20, BMS1P3, RP3-370M22.8, AC007272.3,
SERGEF, RP11-55J15.2, RP11-106M3.2, SYNJ2BP-COX16, RPL13P6, SEPTIN14P19, ULK4P3, RP11-274B21.13, RP11-145E5.5, RAET1G, TEX21P, KRT8P47, ACMSD, PRSS21, ZP3RP, SFTA2, ATE1OSP, RP1-302G2.5, RP11-23J9.7, RPSAP41, RP11-50E11.2, MEI4, STRIP1, AC025263.3, ST13P15
